Organism: Canis lupus familiaris
Source: Gene Ontology annotations
Aspect: cellular component
Further genes annotated only to more specific terms: 388
Evidence codes: IBA biological aspect of ancestor; IEA electronic annotation

Genes annotated directly (2):
- BDNF (brain derived neurotrophic factor): is active in, IEA
- RAB10 (RAB10, member RAS oncogene family): is active in, IBA

Genes annotated directly: located in, IEA (10):
NCSTN, APP, ANXA5, ATP8A1, APLP2, ANXA4, SYT7, BICD1, STX7, UNC13D

GO term: secretory vesicle
A cytoplasmic, membrane bound vesicle that is capable of fusing to the plasma membrane to release its contents into the extracellular space.
Identifier: GO:0099503
Parent terms: is a cytoplasmic vesicle
Child terms with annotated genes: secretory granule (251); exocytic vesicle (169)
